Organism: Homo sapiens
Source: Enrichr library lncHUB lncRNA Co-Expression
Set type: genes whose expression correlates most with the named gene across public RNA-seq samples
Resource: https://amp.pharm.mssm.edu/lnchub/

Genes (100):
PPFIA1, CLSTN2, BCL2, CLRN3, ZNF395, FGF10, RAB11FIP1, ESM1, ACAD11, CLEC18A, TAL2, ZXDA, TMEM200A, SLC17A4, HHLA2, AFTPH, PTPN1, TM4SF18, CMBL, SMPDL3A, NHEJ1, TBC1D9, LRRC19, PDZK1, SLC22A2,
SLC3A1, PLVAP, INSR, CCND1, TESMIN, ZNF92, ENPP3, SLC28A1, FBXO16, CLEC18B, USH1C, TNIP1, SLC22A5, PLIN2, GIPC2, ACLY, AP1AR, CLEC18C, DDHD2, XBP1, TP53I11, RNF186, HPCAL1, EEIG2, CDHR5,
SLC5A1, CDYL2, COX6C, SEMA5B, SLC5A10, ANO1, CDK18, CUBN, EMSY, CNDP2, LRP2, MTMR11, RETREG1, GAL3ST1, NPR3, KIF16B, SLC6A13, FLT1, SLC22A11, SLC23A3, CYP2J2, LTO1, AFF3, EGLN3, ASB13,
TLR3, LINC03040, FBXL5, DUSP4, ARRB1, TNFAIP6, TTC39A, GATA3, ANKS4B, SLC6A3, VIL1, ENPEP, NOSTRIN, TMEM37, DAB2, PRELID2, CPB1, NPHP3-ACAD11, KDR, IRX5, ANXA4, AVPR1B, ASPA, UEVLD, MGAT4A

Gene list: LINC02747
